Organism: Homo sapiens
Source: Enrichr library Rare Diseases AutoRIF Gene Lists
Set type: genes associated with a disease
Resource: https://amp.pharm.mssm.edu/geneshot/

Genes (100):
- FAP (fibroblast activation protein alpha)
- CCK (cholecystokinin)
- CCND1 (cyclin D1)
- EGFR (epidermal growth factor receptor)
- ANG (angiogenin)
- NTRK3 (neurotrophic receptor tyrosine kinase 3)
- EPCAM (epithelial cell adhesion molecule)
- HABP2 (hyaluronan binding protein 2)
- CCDC6 (coiled-coil domain containing 6)
- BAD (BCL2 associated agonist of cell death)
- PPARG (peroxisome proliferator activated receptor gamma)
- REN (renin)
- FOXP3 (forkhead box P3)
- TERT (telomerase reverse transcriptase)
- ATM (ATM serine/threonine kinase)
- PTEN (phosphatase and tensin homolog)
- BCL2 (BCL2 apoptosis regulator)
- TNF (tumor necrosis factor)
- PAX8 (paired box 8)
- TP53 (tumor protein p53)
- GSTT1 (glutathione S-transferase theta 1)
- TSHR (thyroid stimulating hormone receptor)
- SRC (SRC proto-oncogene, non-receptor tyrosine kinase)
- PCNA (proliferating cell nuclear antigen)
- SFN (stratifin)
- COIL (coilin)
- TTF1 (transcription termination factor 1)
- BIRC5 (baculoviral IAP repeat containing 5)
- KRAS (KRas proto-oncogene, GTPase)
- MYC (MYC proto-oncogene, bHLH transcription factor)
- CXCR4 (C-X-C motif chemokine receptor 4)
- GDNF (glial cell derived neurotrophic factor)
- CD44 (CD44 molecule (IN blood group))
- RHO (rhodopsin)
- MKI67 (marker of proliferation Ki-67)
- FN1 (fibronectin 1)
- VEGFA (vascular endothelial growth factor A)
- HMGA2 (high mobility group AT-hook 2)
- CDKN2A (cyclin dependent kinase inhibitor 2A)
- APC (APC regulator of Wnt signaling pathway)
- MTOR (mechanistic target of rapamycin kinase)
- FAS (Fas cell surface death receptor)
- HRAS (HRas proto-oncogene, GTPase)
- RET (ret proto-oncogene)
- TGFB1 (transforming growth factor beta 1)
- ETV6 (ETS variant transcription factor 6)
- TG (thyroglobulin)
- CASP3 (caspase 3)
- NRAS (NRAS proto-oncogene, GTPase)
- NTRK1 (neurotrophic receptor tyrosine kinase 1)
- VEGFC (vascular endothelial growth factor C)
- EGF (epidermal growth factor)
- ADM (adrenomedullin)
- PTH (parathyroid hormone)
- NCOA4 (nuclear receptor coactivator 4)
- SMAD3 (SMAD family member 3)
- HGF (hepatocyte growth factor)
- BCR (BCR activator of RhoGEF and GTPase)
- ERBB2 (erb-b2 receptor tyrosine kinase 2)
- HIF1A (hypoxia inducible factor 1 subunit alpha)
- BAX (BCL2 associated X, apoptosis regulator)
- CXCL12 (C-X-C motif chemokine ligand 12)
- GSTM1 (glutathione S-transferase mu 1)
- CXCL10 (C-X-C motif chemokine ligand 10)
- CDKN1A (cyclin dependent kinase inhibitor 1A)
- PTGS2 (prostaglandin-endoperoxide synthase 2)
- DICER1 (dicer 1, ribonuclease III)
- CD34 (CD34 molecule)
- MARCO (macrophage receptor with collagenous structure)
- CD68 (CD68 molecule)
- GAN (gigaxonin)
- STAT3 (signal transducer and activator of transcription 3)
- PIK3CA (phosphatidylinositol-4,5-bisphosphate 3-kinase catalytic subunit alpha)
- NCAM1 (neural cell adhesion molecule 1)
- SLN (sarcolipin)
- TPO (thyroid peroxidase)
- CTNNB1 (catenin beta 1)
- MMP2 (matrix metallopeptidase 2)
- CCNB1 (cyclin B1)
- CDKN1B (cyclin dependent kinase inhibitor 1B)
- IL10 (interleukin 10)
- GAL (galanin and GMAP prepropeptide)
- POR (cytochrome p450 oxidoreductase)
- CDH1 (cadherin 1)
- SMAD4 (SMAD family member 4)
- NOTCH1 (notch receptor 1)
- CEACAM5 (CEA cell adhesion molecule 5)
- NKX2-1 (NK2 homeobox 1)
- NODAL (nodal growth differentiation factor)
- POLE (DNA polymerase epsilon, catalytic subunit)
- FOXE1 (forkhead box E1)
- BRAF (B-Raf proto-oncogene, serine/threonine kinase)
- LGALS3 (galectin 3)
- MUC1 (mucin 1, cell surface associated)
- MEN1 (menin 1)
- AKT1 (AKT serine/threonine kinase 1)
- KIT (KIT proto-oncogene, receptor tyrosine kinase)
- ALK (ALK receptor tyrosine kinase)
- MMP9 (matrix metallopeptidase 9)
- CD4 (CD4 molecule)

Set: Nonmedullary thyroid carcinoma with or without cell oxyphilia
